Organism: Homo sapiens
Source: ChEA3 tissue library, pancreas
Content: genes co-expressed with the factor in samples of this tissue

Co-expressed genes (300):
FDXACB1, RBBP5, NDUFAF4, RLIG1, ZNF420, CDADC1, SAAL1, SPATA24, TMEM267, DPH5, INIP, COA6, GON7, UMAD1, GLOD4, FAM149B1, TYW3, EIF2B3, PHAX, TPRKB, TMEM126B, TMEM126A, TBCCD1, DNAJC24, DYRK4,
GLRX2, TAF12, ATG4C, AFG1L, HUS1, UQCRH, BLOC1S5, METTL18, METTL4, THAP1, C1orf174, NUDT6, MIMS1, GPN3, GTF2E1, WDR36, TIMMDC1, TTC4, TPI1P2, CHCHD4, DENND10, CLP1, TIPRL, RPL23A, TIPIN,
GEMIN2, RPA2, MIX23, SFXN4, RPP30, APTX, ALKBH2, PPIE, PARK7, LRIF1, TMEM186, C2orf76, DTD2, AKNAD1, MCTS1, GTF2H1, THNSL1, EEF1AKMT1, PDHX, ZNF684, ZNF239, COQ3, NUP35, MRPS9, THG1L,
NARS2, CHORDC1, MRPL1, LSM5, RABIF, LIPT1, KICS2, SLX4IP, INTS7, DNAJC8, SENP8, PSTK, RIDA, GIN1, KATNA1, HCCS, MTCP1, ANAPC10, MPHOSPH6, PIGF, MTRES1, RPF2, PDCL3, RNASEH1, RPA3,
CHAC2, COQ5, ASTE1, SNRNP25, CSTF3, AK6, ZNF830, KBTBD7, ATF1, RAMAC, RPL17, ATPSCKMT, CDC26, TIMM10, TMEM81, PPIH, OSGEPL1, ZSCAN26, DAP3, BNIP1, TTC1, ZNF404, RPS26, MRPL35, SEC22A,
CENPS, DPCD, CRIPT, MED31, RPL35A, TIMM8A, RRP15, ZNF143, MRPS22, TXNRD3, MRPS17, ABRAXAS2, POLR2G, ZBED8, CCDC167, TLCD5, ZSCAN20, MMACHC, MRPS14, WDCP, CNEP1R1, COQ7, RPL26L1, CEP19, CDKL3,
KRT10-AS1, TIMM21, RAD51C, EMG1, NAMPTP1, MRPS18B, SPTSSA, TMLHE, MRPL17, DDX59, NDUFB5, PM20D2, GLMN, CETN3, NCK1, GTF2H5, MED7, RBMX2, RPS27A, SF3B6, SLC25A15, TIMM8B, OSBPL11, GGPS1, CEP76,
PINX1, NT5DC1, MAIP1, HDDC2, GRPEL2, RBM48, ZNF569, PSMC6, MED18, AMZ2, LYSET, MRPS23, TIMM9, BRMS1L, HYLS1, ZNF547, TFB1M, ALG10, NDUFAF2, TMEM60, SDHD, TRMT10C, HACL1, ARL6, TXNDC9,
PEX3, TMA16, EXOSC7, ARL14EP, TMEM68, ARSK, FPGT, POP4, MAGOH, MRPL47, MTCH2, NFYB, POLR1H, SDHB, IFT56, MRPL18, TMEM218, NDUFS4, PUS3, MRPS31, RMND1, NIFK, NHEJ1, NUDT5, EEF1AKMT2,
NIF3L1, IMMP2L, RPL31, CCNH, NUP37, TOMM22, C10orf88, POLR1C, RBKS, CUTC, MRPL11, NSUN3, TBC1D7, MRPL32, CLNS1A, SNRPB2, CYCS, SNRPD1, FBXO28, NGDN, NIP7, SDHAF3, RPS10, ZNF30, GLRB,
TOMM6, CFAP300, CACYBP, RBFA, AIRIM, MED8, TUBE1, UBA52, PSMA2, CCDC121, MRPL24, APIP, INTS14, MAGOHB, MRPS35, EXOSC1, PRIM1, RPL21, WDR12, MRPL16, RPS13, TDRKH, MRPL46, TEFM, SRFBP1,
PSMA5, B3GAT2, MRPL19, BPNT1, NUDT2, PARS2, EXOSC3, POLR3K, NR2C2AP, PSMG1, ATG3, MRPL51, RSRC1, HPF1, ATP5MG, EXOSC2, ZSCAN22, MFAP1, ACAT1, NDUFA8, TTC9C, ZNF573, SIRAL1, RPS4X, BORCS5

Transcription factor: ZNF2 (zinc finger protein 2)
